# late endosome to Golgi transport

Organism: Candida albicans SC5314
Source: Gene Ontology annotations
Aspect: biological process
Evidence codes: IBA biological aspect of ancestor

The directed movement of substances from late endosomes to the Golgi.

Genes annotated directly (1):
- CAALFM_C108340CA (uncharacterized protein): involved in, IBA

Identifier: GO:0034499
Synonyms: prevacuolar endosome to Golgi transport; PVE to Golgi transport
Parent terms: is a retrograde transport, endosome to Golgi; is a Golgi vesicle transport
